response to molecule of bacterial origin
Canis lupus familiaris, Gene Ontology annotations

Any process that results in a change in state or activity of an organism (in terms of movement, secretion, enzyme production, gene expression, etc.) as a result of a stimulus by molecules of bacterial origin such as peptides derived from bacterial flagellin.

Identifier: GO:0002237
Synonyms: response to bacteria associated molecule; response to bacterial associated molecule; response to bacterium associated molecule
Parent terms: is a response to external biotic stimulus; part of response to bacterium
Child terms with annotated genes: detection of molecule of bacterial origin (7); response to bacterial lipoprotein (4); response to peptidoglycan (4); response to lipopolysaccharide (116); response to lipoteichoic acid (1); cellular response to molecule of bacterial origin (89)
Aspect: biological process
Evidence codes: IEA electronic annotation; ISS sequence or structural similarity

Genes annotated directly (2):
- CXCL8 (C-X-C motif chemokine ligand 8): involved in, IEA
- IL10 (interleukin 10): involved in, ISS

Further genes annotated to more specific terms (122):
A0A8I3N5L4, A0A8I3Q0X8, ABCA1, ACOD1, AHR, AKAP8, ANKRD1, BCL10, BPI, CACTIN, CASP4, CASP7, CCL28, CCR5, CCR7, CD14, CD180, CD200, CD274, CD36, CD6, CD80, CD86, CEBPB, CITED1,
CTR9, CTSG, CX3CR1, CXCL10, CXCL13, CYP27B1, DAB2IP, DEFB124, E2F1, FER, FZD5, GFI1, GSK3A, GSK3B, HAVCR2, HMGB2, IL12A, IL18, IL1A, IL1B, IL23R, IL36B, IL36G, IL36RN, IL38,
INAVA, IRAK1, IRAK2, JAK2, LBP, LOC106557449, LOC119881359, LY96, MALT1, MAPKAPK2, MAPKAPK3, MIR224, MIR342, MIR433, MMP8, NFKB1, NFKBIB, NFKBIL1, NFKBIZ, NOCT, NOD2, NOS1, NOS2, NOS3, NQO1,
NR1D1, NR1H4, NR4A1, NUGGC, OTUD5, PAF1, PALM3, PDCD1LG2, PDCD4, PELI1, PLAA, PLCG2, PLSCR3, PLSCR4, PPBP, PPM1E, PYCARD, RARA, RELA, RPS6KA3, S100A14, S100A9, SBNO2, SELENOS, SERPINE1,
SHPK, SMAD6, SNCA, SPI1, SSC5D, TAB2, TLR1, TLR2, TLR4, TLR9, TNF, TNFRSF11A, TNFRSF1B, TNIP1, TNIP2, TNIP3, TRAF6, TRIB1, TRIM41, WNT5A, XBP1, ZFP36
